microRNA set: SHC3
Species: Homo sapiens
Database: miEAA, NPInter mature

microRNAs (3):
hsa-miR-103a-2-5p hsa-miR-107 hsa-miR-218-1-3p
